# L-ferritin deficiency

Organism: Homo sapiens
Source: GenCC gene-disease validity submissions

Genes (1):
- FTL (ferritin light chain): strong (autosomal dominant, Genomics England PanelApp); limited (unknown, Labcorp Genetics (formerly Invitae)) PMID:120620 PMID:121170; supportive (autosomal dominant, Orphanet)

Identifier: MONDO:0014274
